Eumenes fraterculus: curated Gene Ontology annotations
Source: UniProt-GOA
Evidence codes: EXP inferred from experiment

extracellular region (cellular component, GO:0005576)
- P0CJ39 (Eumenine mastoparan-EF): located in, EXP PMID:21549739
- P0CJ37 (Eumenitin-F): located in, EXP PMID:21549739
